microRNA set: PTGES
Species: Homo sapiens
Database: miEAA, miRTarBase mature

microRNAs (12):
hsa-miR-124-3p, hsa-miR-125b-5p, hsa-miR-2355-5p, hsa-miR-2467-3p, hsa-miR-335-5p, hsa-miR-4781-5p, hsa-miR-486-3p, hsa-miR-570-3p, hsa-miR-6847-5p, hsa-miR-6888-5p, hsa-miR-8485, hsa-miR-9500
